Organism: Homo sapiens
Source: miEAA, miRBase Seed family mature

microRNAs (1):
- hsa-miR-345-5p

microRNA set: CUGACUC
